Organism: Homo sapiens
Source: ChEA3 tissue library, other lower GI
Content: genes co-expressed with the factor in samples of this tissue

Co-expressed genes (300):
RPL7P47, RPL32P9, RPSAP18, BAK1P2, FTLP1, RPS2P39, CTC-340A15.1, RP11-91A18.1, SPTLC1P3, OCM2, AC009963.6, TBC1D3P1, AC105402.2, RP11-77G22.2, RPL36AP55, RP4-535B20.2, RP11-344H11.5, OCM, DDX11L16, CTD-2270N23.1, AC005534.6, ZEB2P1, RPSAP57, RPS27AP3, RP11-27I1.6,
RPL12P19, KRT17P1, NMD3P2, AC115617.2, RP13-258O15.1, CCL26, RP11-598D12.4, RP11-34P13.16, RP11-119H12.1, RPL21P106, RP11-227H15.7, RP11-229P13.27, BTF3P12, RP11-522B15.1, MAP3K15, FGFBP2, S1PR5, RPL23AP95, RP11-234A1.1, PNMA6B, AC013429.5, PSMC1P11, OR7E53P, OSBPL9P1, OR5AP2,
IMP3P1, OR2AH1P, KRTAP10-1, CH17-39B16.2, RP11-483E23.2, RP11-1134I14.6, RP11-17M15.4, HELT, OR8G2P, PRR30, OR10J2P, ASS1P4, RP11-567B20.2, RP11-290O12.1, AC127383.1, EIF4E2P2, RP11-283C24.2, RP13-347D8.1, CTD-3138B18.4, MRRFP1, NPM1P45, RPL7P10, RP11-1396O13.22, RPL36AP21, CYMP,
RP11-541E12.1, DUXAP3, AC037459.4, OR5C1, OR7E86P, FGFR3P6, RP11-333E13.2, MTRNR2L3, KRT18P55, RP11-295B17.6, RPL12P37, PPEF1, KLK7, RPL3P6, RP11-1007J8.1, RP11-47F1.1, RP11-144C15.2, FAM194C, UBL5P2, NEDD8-MDP1, RP11-108B14.4, RIPPLY2, DYNLT3P2, RPL3P12, RPL29P24,
GPR3, SLC6A3, KRT18P61, AC129492.1, RP11-231C18.3, AC011742.3, RP11-119F7.3, SAGE1, CTC-458A3.1, RP11-323A7.1, PRORY, AC231657.1, RPL10P5, CLEC20A, HSPE1P14, AC017083.2, SNRPEP6, HSF2BP, THAP12P3, IL13, VCX, IMPDH1P6, ELOVL3, RPL7AP3, SLC4A1,
HSPA8P9, CD8B2, RP3-521E19.3, KB-1517D11.2, SLC45A1, C20orf141, RP11-471B18.1, ZAN, GAPDHP21, AC006987.6, CTB-54O9.9, ZNF663P, ZNF847P, OR10G7, THPO, RP13-492C18.2, RP11-372E1.1, PRAMEF20, RPL7P26, KRT8P12, VN1R53P, RP11-587D21.1, AC006195.2, RPL10P3, VSX1,
RPL23AP58, XXCOS-LUCA11.5, RP11-432F4.2, LRRN4CL, CACNA2D4, RNF113A, RPS26, DDX4, ADAM11, KHDC1L, VDAC2P1, GZMM, MEI1, GYG2P1, RPL18AP15, RPS27, SLC9A4, IFT57, RP11-140L24.3, IL17B, FSD1, KLK8, RP13-198D9.4, RP11-354K4.1, RP11-624L12.1,
CD207, RP5-874C20.8, STRN3, TCHH, SAMD11, DNAJC7, HARBI1, ETFB, TACO1, RP1-296G17.3, HEATR6, ITFG2, STAR, OR1X5P, C19orf73, HMGB3P7, DSTNP2, SUPT16HP1, LMF1, LL0XNC01-116E7.5, SAXO1, PDE6G, RP11-165H4.2, RP11-358D17.1, RPS7P1,
CTAGE12P, AC007906.1, ENOX2, TAF1L, RPS15AP6, CTD-2576F9.1, RPUSD2, MRPL53P1, ACD, NOP16, HCG4B, RPS3AP22, SLC7A13, ZNF554, EIF1AD, PINLYP, RP11-700F16.2, RP11-218F4.2, SINHCAFP1, RPL37A, CTA-351J1.1, CPT1C, ACTG1P1, SPTBN4, TRO,
NDUFA5P2, THUMPD2, ZNHIT2, CFL1P2, PCDHA7, LY6G5C, EBNA1BP2, PLPP7, MCOLN1, MORN1, PHF21B, CTBP2P4, RP11-347J14.4, KCNMB1, RP11-507M3.1, RPL41, GTF2IRD2P1, RP11-195B21.3, NPW, SUSD3, MAST1, NBR2, DHODH, POTEJ, MED15P9,
TFB1M, MTND4P30, FAAP24, LAG3, DYRK4, NEIL2, CYP2T3P, JPH4, CTU1, TMEM175, ZSWIM7, LYAR, RP11-146E13.5, HSFY1, RPL13AP5, ACAP1, CARD9, LYLDT1, ENSAP2, INTS5, ENDOV, ZSCAN21, PM20D1, SPC25, FNDC4,
KRT31, ASIP, LPAR4, BIN2P1, DKKL1, EIF4BP9, SDHAP3, RP11-286N22.8, RPL21P122, PTGDS, MMD2, FKBP11, ALG5, RP11-134K1.2, HYAL3, HNRNPA1P14, SCNM1, RP11-306K13.1, RPS17, CYGB, RP1L1, LIPT1, SETP11, ZMAT5, SYDE1

Transcription factor: POU6F2 (POU class 6 homeobox 2)
